Gene set: Liver-L2-pDC
Species: Homo sapiens
Database: Enrichr library Azimuth 2023
Set type: marker genes of a cell type
Resource: https://azimuth.hubmapconsortium.org/

Genes (9):
ITM2C, IRF8, UGCG, BCL11A, LILRA4, PLD4, GPR183, IRF7, PLAC8
